Abnormal Corneocyte Envelope Morphology MP:0009594
Mus musculus, Enrichr library MGI Mammalian Phenotype Level 4 2024

Set type: genes associated with a phenotype
Resource: http://www.informatics.jax.org/

Genes (9):
Abca12, Cyp26b1, Grhl3, Krt1, Sdr9c7, Spink5, Tmem79, Trpv3, Zfp750
